Organism: Homo sapiens
Source: DisGeNET, all sources
Class: Disease or Syndrome

Score below 0.1, mostly text-mined (63):
- IL10 (interleukin 10)
- AR (androgen receptor)
- CD69 (CD69 molecule)
- IL6 (interleukin 6)
- MMP2 (matrix metallopeptidase 2)
- STAT4 (signal transducer and activator of transcription 4)
- TLR4 (toll like receptor 4)
- FGL2 (fibrinogen like 2)
- ADRB1 (adrenoceptor beta 1)
- AGT (angiotensinogen)
- ANPEP (alanyl aminopeptidase, membrane)
- STS (steroid sulfatase)
- CXCR5 (C-X-C motif chemokine receptor 5)
- TSPO (translocator protein)
- CEBPB (CCAAT enhancer binding protein beta)
- CORT (cortistatin)
- MAPK14 (mitogen-activated protein kinase 14)
- CSF1 (colony stimulating factor 1)
- CTLA4 (cytotoxic T-lymphocyte associated protein 4)
- EPO (erythropoietin)
- HLA-DQA1 (major histocompatibility complex, class II, DQ alpha 1)
- IFNG (interferon gamma)
- CCN1 (cellular communication network factor 1)
- IL2 (interleukin 2)
- IL2RA (interleukin 2 receptor subunit alpha)
- ISG20 (interferon stimulated exonuclease gene 20)
- ITGAL (integrin subunit alpha L)
- ITGAM (integrin subunit alpha M)
- ITGB2 (integrin subunit beta 2)
- LCN2 (lipocalin 2)
- LGALS3 (galectin 3)
- MMP9 (matrix metallopeptidase 9)
- NOS2 (nitric oxide synthase 2)
- NPPB (natriuretic peptide B)
- PDCD1 (programmed cell death 1)
- PIK3CA (phosphatidylinositol-4,5-bisphosphate 3-kinase catalytic subunit alpha)
- PIK3CB (phosphatidylinositol-4,5-bisphosphate 3-kinase catalytic subunit beta)
- PIK3CD (phosphatidylinositol-4,5-bisphosphate 3-kinase catalytic subunit delta)
- PIK3CG (phosphatidylinositol-4,5-bisphosphate 3-kinase catalytic subunit gamma)
- PPARA (peroxisome proliferator activated receptor alpha)
- PRKCA (protein kinase C alpha)
- PRKCB (protein kinase C beta)
- CCL2 (C-C motif chemokine ligand 2)
- STAT3 (signal transducer and activator of transcription 3)
- TNNI3 (troponin I3, cardiac type)
- TXN (thioredoxin)
- VIP (vasoactive intestinal peptide)
- ADIPOQ (adiponectin, C1Q and collagen domain containing)
- CXCL13 (C-X-C motif chemokine ligand 13)
- NT5C2 (5'-nucleotidase, cytosolic II)
- ICOSLG (inducible T cell costimulator ligand)
- SMUG1 (single-strand-selective monofunctional uracil-DNA glycosylase 1)
- PYCARD (PYD and CARD domain containing)
- CD274 (CD274 molecule)
- ICOS (inducible T cell costimulator)
- TNFRSF12A (TNF receptor superfamily member 12A)
- TLR9 (toll like receptor 9)
- PRRT2 (proline rich transmembrane protein 2)
- NLRP3 (NLR family pyrin domain containing 3)
- NEAT1 (nuclear paraspeckle assembly transcript 1)
- MIR141 (microRNA 141)
- MIR223 (microRNA 223)
- CCR2 (C-C motif chemokine receptor 2)

Disease: Autoimmune myocarditis
UMLS: C1608389
